# alopecia areata

Organism: Xenopus laevis
Source: Alliance of Genome Resources disease annotations
Evidence codes: IEA electronic annotation

An autoimmune disease resulting in the loss of hair on the scalp and elsewhere on the body initially causing bald spots.

Associated genes (25):
- ctla4.L (cytotoxic T-lymphocyte associated protein 4 L homeolog): implicated via orthology, IEA based on CTLA4 (Hsa)
- ctla4.S (cytotoxic T-lymphocyte associated protein 4 S homeolog): implicated via orthology, IEA based on CTLA4 (Hsa)
- dnmt1.L (DNA methyltransferase 1 L homeolog): marker via orthology, IEA based on DNMT1 (Hsa)
- dnmt1.S (DNA methyltransferase 1 S homeolog): marker via orthology, IEA based on DNMT1 (Hsa)
- ehmt2.L (euchromatic histone-lysine N-methyltransferase 2 L homeolog): marker via orthology, IEA based on EHMT2 (Hsa)
- hdac1.L (histone deacetylase 1 L homeolog): marker via orthology, IEA based on HDAC1 (Hsa)
- hdac1.S (histone deacetylase 1 S homeolog): marker via orthology, IEA based on HDAC1 (Hsa)
- hdac2.L (histone deacetylase 2 L homeolog): marker via orthology, IEA based on HDAC2 (Hsa)
- hdac2.S (histone deacetylase 2 S homeolog): marker via orthology, IEA based on HDAC2 (Hsa)
- hdac7.L (histone deacetylase 7 L homeolog): marker via orthology, IEA based on HDAC7 (Hsa)
- hdac7.S (histone deacetylase 7 S homeolog): marker via orthology, IEA based on HDAC7 (Hsa)
- il18.L (interleukin 18 gene 1 L homeolog): implicated via orthology, IEA based on IL18 (Hsa)
- il18.S (interleukin 18 gene 1 S homeolog): implicated via orthology, IEA based on IL18 (Hsa)
- kdm1a.L (lysine (K)-specific demethylase 1A L homeolog): marker via orthology, IEA based on KDM1A (Hsa)
- kdm1a.S (lysine (K)-specific demethylase 1A S homeolog): marker via orthology, IEA based on KDM1A (Hsa)
- kdm4a.L (lysine (K)-specific demethylase 4A L homeolog): marker via orthology, IEA based on KDM4A (Hsa)
- kdm4a.S (lysine (K)-specific demethylase 4A S homeolog): marker via orthology, IEA based on KDM4A (Hsa)
- kdm4b.L (lysine (K)-specific demethylase 4B L homeolog): marker via orthology, IEA based on KDM4B (Hsa)
- kdm4c.L (lysine (K)-specific demethylase 4C L homeolog): marker via orthology, IEA based on KDM4C (Hsa)
- kdm4c.S (lysine (K)-specific demethylase 4C S homeolog): marker via orthology, IEA based on KDM4C (Hsa)
- kdm5a.L (lysine demethylase 5A L homeolog): marker via orthology, IEA based on KDM5A (Hsa)
- kdm5a.S (lysine demethylase 5A S homeolog): marker via orthology, IEA based on KDM5A (Hsa)
- mx1.L (MX dynamin-like GTPase 1 L homeolog): implicated via orthology, IEA based on MX1 (Hsa)
- notch4.S (notch 4 S homeolog): implicated via orthology, IEA based on NOTCH4 (Hsa)
- ptpn22.L (protein tyrosine phosphatase non-receptor type 22 L homeolog): implicated via orthology, IEA based on PTPN22 (Hsa)

Identifier: DOID:986
Synonyms: alopecia circumscripta; circumscribed alopecia
Parent terms: is a autoimmune disease of skin and connective tissue; is a alopecia
